Arpraziquantel
Homo sapiens, Probes & Drugs

Targets (5):
- CYP2C19 (cytochrome P450 family 2 subfamily C member 19): biochemical pActivity 5.3
- TSHR (thyroid stimulating hormone receptor): biochemical pActivity 5.4
- LMNA (lamin A/C): biochemical pActivity 6.7
- ALDH1A1 (aldehyde dehydrogenase 1 family member A1): biochemical pActivity 4.95
- CYP1A2 (cytochrome P450 family 1 subfamily A member 2): biochemical pActivity 5.0
